Organism: Homo sapiens
Source: ChEA3 tissue library, endocrine glands
Content: genes co-expressed with the factor in samples of this tissue

Co-expressed genes (300):
PLAC1, PTS, GAPDHP67, RP11-464D20.2, RP4-612B18.1, CTD-2090I13.3, RPL39P5, RP11-140L24.3, EXTL2, RP11-26H16.1, RP11-170M17.2, IZUMO1, RPL31P1, RPL7P13, RP3-522P13.1, RPS26P13, RPL21P40, RP11-159F24.2, AC007041.2, CTD-2248H3.1, AC104306.1, SNRPC, RP11-392P7.1, RP11-545E8.1, CTC-448F2.3,
MRPL39, RPL17P41, RP11-627K11.1, LEKR1, RP11-40H20.5, RP3-406A7.3, OR8S1, RP11-190C22.1, RPS7P3, MCF2, ALDH1A2, SERF1B, HSPD1P8, ECI2, H3-5, ATP5F1AP1, CTD-2046J7.1, RPL35AP31, CABP7, RPL23AP61, GAPDHP25, RP11-429P3.2, ATP5MGL, RP11-709P2.1, CTC-505O3.1,
RPLP1P11, CTD-2036J7.1, GAPDHP38, RP11-365F18.1, RPL31P49, MTND1P22, RPS8P3, RP11-234N17.1, HMGN2P25, RPL3P9, MRPL33, RP11-112N19.2, AC009414.1, ZIM3, RP5-1118D24.2, TPT1P7, RPL17P33, RP11-219G10.1, VPREB3, PCDH15, HPF1, CALM2P1, BEX1, HMGN2P32, ZMAT5,
EEF1GP5, RP11-266I3.1, CTD-2213F21.1, RP11-229M1.2, RP11-62E14.2, HHLA2, RP11-264F23.1, RPL21P9, RPL37P23, RP11-217O12.1, RP3-405J10.2, RPL21P4, RP11-591L14.1, HSBP1, RP11-126D17.1, AC009413.2, RP11-162A23.5, TOMM5, RPL24P8, RPL21P106, RP5-1057J7.1, MRPL57, TIMM17BP1, RP11-497K15.1, AC243756.1,
RP11-24H1.1, RP11-360D2.2, CTD-2290C23.2, RPS4XP20, AC093698.1, TPI1P3, RP11-690D19.1, RPS26P2, AC012065.5, PSAT1P1, RPL5P23, TRAPPC2B, GS1-309P15.4, RPL10AP2, RP11-543B16.2, RPL13AP7, RPL21P123, NCBP2AS2, HMGN2P11, RPL5P29, AC090602.2, CTC-550B14.1, RP1-228P16.1, HSPE1P2, RPL5P7,
ELAVL2, RPL21P111, RPL22P11, RPL5P11, MRPL27, NPM1P5, NDUFA7, RPS23P1, NDUFS4, RP11-69L16.3, RP11-428G5.7, AC094019.4, RP1-146I3.1, HSPE1, RPL4P1, CYB5B, RP11-555K12.1, RPL36AP13, RPL32P9, ADCK5, RP11-941H19.2, RPL7AP71, RP11-561B11.1, RP11-466F5.3, RP11-400K9.1,
AC007563.4, AC092798.2, COXFA4, MRPS36P1, RPL10P5, RPL27AP8, COX14, AC004692.5, NPM1P30, C1orf53, PTMAP8, RPL6P30, RPS3AP53, RP11-302I18.1, ATP5PF, AC015977.5, AP000354.2, RPL21P75, PCDHB9, MTND5P17, RP11-271C24.3, RP11-262D11.2, RMDN2, WDR82P1, MAP1LC3C,
PBDC1, RP11-809N15.3, RP5-988G15.1, TMEM41A, EIF4A1P9, RPL5P3, NRG4, RP11-366M4.1, TERB2, RP11-83M16.3, UBL5P2, TPT1P12, RPL35AP33, GARIN2, CTD-3214H19.12, HSD17B11, RP11-399N22.3, MTND5P23, STAMBPL1, RPL9P32, RPL7P60, CARM1LP, AC093107.7, PRDX2P2, RP3-347M6.2,
MAP2K4P1, ATP1B3P1, AC024082.3, ASB4, RP11-484D2.3, ARL2BP, RPL21P71, AMZ2P1, UNGP1, RPL18AP16, RPS10P16, RPL5P30, EEF1A1P21, RP11-335F8.2, HMGN1P4, PPIAP13, RPS19P3, HMGB1P30, GJD4, LA16C-349E11.1, RP11-355K23B.1, NPM1P28, RP1-13D10.5, RP11-791G16.4, RP11-64K12.1,
RPL30P13, OR52R1, BIRC8, ARHGAP42P1, AC002310.17, RP11-701B6.1, HMGB1P45, RPL35AP19, COX20P2, BORCS8P1, RPS3AP52, PRELID3BP11, RP13-235E23.1, AC098592.6, CYB5AP4, HMGB3P19, ELOCP32, RP11-248E9.7, COX6CP7, RP11-405A12.1, PIGPP3, CTA-268H5.9, RP11-92K2.2, CTD-2530H12.5, RPS24P1,
RP11-925D8.1, OR10R1P, C9, POLD2P1, RP11-114F3.2, HMGN2P24, RP13-225O21.5, RP11-118F2.2, NDUFB1P2, RP11-19J5.1, RP11-436H11.1, AC079305.5, RPS7P8, RP11-454H13.1, RP11-174E22.2, MRPS21P6, RPS3AP49, GPS2P1, RP11-29O6.2, AC005229.7, RP11-710E1.1, MRPS21, RPL21P67, RARRES2P11, RP11-555H23.1,
FNTAP1, RP11-276H19.4, RP11-255I10.1, RP11-322E11.1, PLPPR1, RPL31P41, RP13-580B18.1, RP11-708H21.1, POLR2F, RP11-93H12.3, FGF12, SUMO2P10, RPS20P14, NDUFB4P3, RP11-520P18.1, EEF1A1P17, RP11-155G14.1, GLRX, GRPEL1, HNRNPA1P18, RP1-253B10.1, NFU1, PRELID3BP6, HUS1B, CTB-180A7.8

Transcription factor: DACH1 (dachshund family transcription factor 1)
